Organism: Pseudomonas aeruginosa PAO1
Source: Gene Ontology annotations
Aspect: biological process
Evidence codes: IBA biological aspect of ancestor; IEA electronic annotation

Genes annotated directly (2):
- eutB: involved in, IBA; IEA
- PA4025: involved in, IEA

GO term: ethanolamine catabolic process
The chemical reactions and pathways resulting in the breakdown of ethanolamine (2-aminoethanol), an important water-soluble base of phospholipid (phosphatidylethanolamine).
Identifier: GO:0046336
Synonyms: ethanolamine breakdown; ethanolamine catabolism; ethanolamine degradation
Parent terms: is a ethanolamine metabolic process; is a primary alcohol catabolic process; is a biogenic amine catabolic process; is a primary amino compound catabolic process
